Transcription factor: HOXD9 (homeobox D9)
Species: Homo sapiens
Database: ChEA3 tissue library, skin
Content: genes co-expressed with the factor in samples of this tissue

Co-expressed genes (300):
FOXL2NB, CHRM2, NQO1, RP11-79P5.10, HOXD10, HOXD11, PXK, SAR1A, GLRXP3, RNASEK, TWSG1, RP1-72A23.3, SRP14, IFITM2, SUCLA2P1, RP11-64K7.1, LYL1, STOM, RP11-368P15.1, TMEM263, GLRX, SDHD, TMEM230, COLEC10, RP11-722G7.1,
AC067945.3, RP11-288E14.2, NABP1, DYNLT3, SEC22B, TAPBP, CTTN, CNEP1R1, PSMA5, SVBP, AK4P2, RP11-977G19.10, MRPL13, RPS16P9, RP11-687F6.4, RP11-234B24.6, FKBP1C, FTLP3, EEF1GP1, SGCB, RPL7AP6, RP11-305M3.2, NDUFS2, RP11-69L16.5, PDCL3P1,
FTL, B9D1, RP11-439L8.2, KRT8P51, RNASEK-C17orf49, KRT18P66, EEF1A1P22, GOLIM4, MORN2, ANXA2P1, RND3, RSPH14, TMEM255B, RPL7P1, EEF1A1P8, ARSL, RP11-673E1.3, RP11-441A11.1, RP11-14C10.2, SLC16A4, ARHGAP1, VAMP5, ANXA2P2, AP000350.10, MPC2,
SRPRB, BEX3, CTSLP1, KDELR3, ATXN10, TMEM208, SSR2, USP9YP10, FTLP2, NDUFV2P1, GPX4, AC018738.2, RPL3P7, SEC61B, RP11-612J15.3, EEF1A1P28, SPCS2P4, TUBG2, TMEM35B, RP11-288D15.1, SLC48A1, RP11-500M8.7, SLC25A5P1, MASP1, RP11-553P9.1,
TCTA, LILRA2, ADH5P2, CTC-260F20.3, TXLNA, FAM171B, RP11-389O22.4, ILK, LAMTOR5, RP11-423E7.1, RP11-100N21.1, TMEM106C, RPL7P47, EEF1A1P14, GTF3C6, TMSB15B, EEF1A1P9, SKP1, ANAPC13, SMIM10, EEF1AKMT1, ARID5B, JAZF1, NDUFA6, CAPZA1,
RP3-467N11.2, SELENOM, MTCO1P42, PHKG1, CTD-2313J17.3, PPP2R5C, PKIG, HSD17B6, RP11-124G5.1, DNAJC3, GNG11, PRICKLE4, COPB2, CFL1P7, RP11-134K1.2, RP11-268P4.2, MRPL43, GTF2B, RP11-49K24.6, ABHD14A, AC093106.4, RP11-169K16.8, AKR1B1, EMC4, IL10RB,
NDUFB4, RPSAP53, STAT2, TRMT61B, LXN, IFITM3, RPL15P20, SMIM20, BMPR1AP2, PARK7, TRBV8-2, ANXA2P3, CBX6, RPL15P2, KRT8P17, PDE6G, WDR83OS, BACC1, COPS6, XRCC6P1, TXN, TMEM179B, EEF1A1P38, CALU, RP4-725G10.3,
C20orf141, COQ6, RP11-78H18.2, FAM114A1, SCDP1, RNF7, ATP5MC2, TLK1, IAH1, PRDX1, CD63, EEF1A1P19, PPATP1, RPL34P17, CTD-2186M15.1, APOBEC3F, SDCBPP2, EIF2B2, CTD-2224J9.8, CNP, TRIM5, COPB1, ANXA5, OCEL1, GTF2A2,
RPL23AP97, EEF1A1P36, TOR1AIP2, RPL7P51, RPL29P30, RP11-261C10.7, GCNT4, MGST1, RPL3P8, RPL7P8, OTUD6A, RPS23P2, SELENOF, NAT1, AC027612.6, AC022182.2, PFN1P9, DAMA-236L13.20, NAP1L1P1, HSPE1P3, RP11-550F7.1, GLT8D2, RP11-215D10.1, FAM229B, RPL23P2,
PSME2P2, RPL5P1, ANKMY2, ACTL11P, KGD4, HSP90AA6P, FKBP7, GAPDHP74, AC079834.1, RP11-368N21.1, RHOBTB1, EXOSC1, CSRP2, ARPC3, RTL8A, NBDY, CNPY2, RIN2, RP11-889L3.1, DAD1, DEMA1, RP11-611O2.3, ETHE1, G6PC3, MRPS24,
SYF2, MMADHC, ANXA1, LRRC56, L3MBTL3, RP13-585F24.1, HSP90B3P, SUMO2P4, COPS8P2, RP11-170N16.1, S100A11P1, TRAPPC2L, RPL21P11, FMO4, GNG5, PIP5K1P1, GPX1P1, CACUL1, ARF4, FKBP3, CSMD2, PDHB, AKIP1, RPL17P50, CTC-487M23.8,
HDDC3, OSTC, DSEL, ACTBP9, ACTG1P11, ACTG1P2, NUP37, DAQB-331I12.15, HNRNPCP4, RP11-252I13.1, ADH5, RILP, RP11-701I24.1, PSMC1P2, TBC1D24, PHACTR2, OLA1P1, HNRNPA1P36, BMS1P15, RP11-247I13.3, GSTM3, RPS3AP49, GAPDHP73, RP4-641G12.4, HOXC10
